Organism: Canis lupus familiaris
Source: Gene Ontology annotations
Aspect: biological process
Evidence codes: IEA electronic annotation; ISS sequence or structural similarity

Genes annotated directly (2):
- CTNNB1 (catenin beta 1): involved in, IEA; ISS
- PRKDC (protein kinase, DNA-activated, catalytic subunit): involved in, ISS

Genes annotated directly: involved in, IEA (4):
NR4A3, TCF7L2, XRCC5, XRCC6

Further genes annotated to more specific terms (43):
ADAMTS1 AIF1 BMP4 BMPR1A BMPR2 CDH13 DNMT1 EDN1 EFEMP2 ERN1 FGF9 FOXJ2 GPER1 HBEGF HES5 HMOX1 ID2 IFNG IGFBP3 IL12A IL12B IL6 IL6R JUN LDLRAP1
MEF2D MFN2 MMP2 MMP9 MYOCD P2RY6 PDCD4 PDGFB PDGFRB PTEN PTGIR RGCC SERPINF2 SOD2 TGFB1 TGFB3 THBS1 TNF

GO term: regulation of smooth muscle cell proliferation
Any process that modulates the frequency, rate or extent of smooth muscle cell proliferation.
Identifier: GO:0048660
Synonyms: regulation of SMC proliferation
Parent terms: is a regulation of cell population proliferation
Regulates: regulates smooth muscle cell proliferation
Child terms with annotated genes: positive regulation of smooth muscle cell proliferation (31); negative regulation of smooth muscle cell proliferation (15); regulation of vascular associated smooth muscle cell proliferation (24)
